Organism: Homo sapiens
Source: ChEA3 tissue library, brain
Content: genes co-expressed with the factor in samples of this tissue

Co-expressed genes (300):
PCGF7P, CENPU, MAD2L1, HAUS1, HELLS, MRPS18CP4, PCNA, TRIM49D2, SRSF7, RP11-508N22.11, RPS3, UHRF1, NASP, DEK, RPL21, GINS2, RP11-123C21.1, SUMO2, AQP7P2, RBM11P1, LIG1, SALL4, TOMM5, EXOSC8, ABRACL,
RRM2, RP11-425D10.1, RPL5, NPM1, RP13-824C8.2, PRICKLE4, RPL35A, FABP5P15, H2AZ1, DHFR, SSB, RPS25, SMARCE1P4, LSM3, HNRNPR, UBE2T, SNRPD3, RANBP1, CIAO2A, RP13-93L13.2, MRPL11, ORC6, RTRAF, EXOSC9, BRIX1,
SERPINE4P, FKBP3, OSTC, RPL17, CWC15, RPS13, RPLP0P2, HSPD1, TMPO, SNRPD1, SNRPF, RPS15AP27, TMSB15A, TYMS, RPL36, RPS23, CBX3, TRAPPC2P10, RPL38, DNAJC19P4, EIF5AL1, SRP14, NME2, GGH, GMNN,
HSPD1P7, RAN, TCEA1P2, BUD13, RPL41, AC006386.1, AC012005.1, PFDN2, RPS7, OR2AE1, RFC4, IFNE, MRPL47, DUT, NUDT15, PABPC1, EZH2, RPS17, NUCLEOLIN, NDUFA6, RPL23, RPL12, NAP1L1, FAM110A, RP11-79P5.3,
HDAC2, SNRPD2, CDKN3, EEF1B2, RPL23A, HNRNPA1, TMEM258, CTNNAL1, SRP9, IGF2BP1, PSMA6, RFC3, SPC25, ZNF90, RPL17-C18orf32, NOP58, HMGN3, TMEM126B, SNRPG, PIGF, HMGN2, HMGN1, RPS29, RPS12, MCM3,
RP11-314A20.1, RPLP0, PIGL, EIF3J, LRRC75A, RPL14, TNFRSF13C, ARF1P1, WDR76, RPL10A, SF3A3, ANP32B, PAICS, CYB561A3, RPS27, RP11-302I18.1, PKMYT1, RPL35, CENPV, FBL, SNRPB, VRK1, RPS5, PCLAF, RP11-567B20.1,
CTB-63M22.1, RP5-1014O16.10, RP13-34L8.8, SNRPGP7, RPL35AP4, KSR1P1, DNAJC19P3, RP13-324D24.1, RP11-536C10.17, IGLVVI-25-1, RP11-744J10.2, CT47A10, CT47A2, CT47A3, CT47A4, CT47A5, CT47A8, CT47A9, RP11-397K18.1, CDY8P, RP11-42I10.3, RPL23AP54, GU182357.5, RPS28P1, GS1-388B5.8,
RP11-575N15.1, RPS28P8, GU182338.2, IGKV2-4, IGKV3-31, RP11-196I18.2, DYNLT2B, IGHV1-14, CH17-60O17.6, RP11-167H9.1, RP11-290L1.7, CYCSP30, KRT18P53, KRTAP9-10P, RP11-395E19.5, RP5-1021I20.7, TSPY16P, IGHD2OR15-2A, IGHD2OR15-2B, GU182360.3, IGLV3-30, AC005042.1, AC006499.9, AC008622.1, AC010518.2,
AC011380.1, AC012363.1, AC016734.1, AC022210.1, AC026449.1, AC055866.1, AC063956.1, AC063956.2, AC069499.1, AC073130.2, AC098784.1, AC104581.1, AC105009.1, AL135842.1, AL138751.1, AL158839.1, AL162426.1, AL356135.1, AP001888.1, CH17-184J24.5, CR759815.1, CR847794.1, CT476828.15, CT476828.7, CT476828.8,
GU182339.12, GU182339.6, GU182343.5, GU182347.12, GU182352.6, GU182354.3, GU182354.5, GU182358.3, IGHD1-1, IGHD1-14, IGHD1-20, IGHD1-26, IGHD1-7, IGHD1OR15-1A, IGHD1OR15-1B, IGHD2-15, IGHD2-2, IGHD2-21, IGHD2-8, IGHD3-16, IGHD3-22, IGHD3-3, IGHD3-9, IGHD4-11, IGHD4-17,
IGHD4-23, IGHD4-4, IGHD4OR15-4A, IGHD4OR15-4B, IGHD5-12, IGHD5-18, IGHD5-24, IGHD5-5, IGHD5OR15-5A, IGHD5OR15-5B, IGHD6-13, IGHD6-19, IGHD6-25, IGHD6-6, IGHD7-27, IGHVIII-22-2, MICG, NMTRS-TGA3-1, RP1-66C13.2, RP11-145M9.2, RP11-157B13.10, RP11-324E6.8, RP11-467N20.8, RP4-655C5.7, RP6-166C19.18,
RP6-166C19.23, TEX28P1, TEX28P2, TRBD1, TRDD1, TRDD2, TRDD3, USP9YP24, VN1R105P, WI2-1043J20.1, XXBAC-BCX105G6.11, ZNF736P12Y, GU182353.5, GU182355.5, RP1-139G21.4, IGHJ1P, RP11-1437A8.2, RP11-17E15.1, TSPY21P, RP11-586K12.7, ELOCP12, ELOCP6, AB019438.66, IGKV3-25, ZYXP1

Transcription factor: PCGF6 (polycomb group ring finger 6)
